Organism: Rattus norvegicus
Source: Gene Ontology annotations
Aspect: biological process
Evidence codes: IDA direct assay; IEA electronic annotation; ISO sequence orthology

Genes annotated directly (4):
- Foxp3 (forkhead box P3): acts upstream of or within, ISO
- Cyp19a1 (cytochrome P450, family 19, subfamily a, polypeptide 1): acts upstream of or within, ISO
- Tnfaip3 (TNF alpha induced protein 3): involved in, IEA; ISO
- Il4 (interleukin 4): involved in, IDA PMID:16869003

Further genes annotated to more specific terms (1):
Il10

GO term: negative regulation of chronic inflammatory response
Any process that stops, prevents, or reduces the frequency, rate, or extent of a chronic inflammatory response.
Identifier: GO:0002677
Synonyms: down regulation of chronic inflammatory response; down-regulation of chronic inflammatory response; downregulation of chronic inflammatory response
Parent terms: is a regulation of chronic inflammatory response; is a negative regulation of inflammatory response
Regulates: negatively regulates chronic inflammatory response
Child terms with annotated genes: negative regulation of chronic inflammatory response to antigenic stimulus (1)
